# Bronchiolitis obliterans

Organism: Homo sapiens
Source: Enrichr library Rare Diseases AutoRIF Gene Lists
Set type: genes associated with a disease
Resource: https://amp.pharm.mssm.edu/geneshot/

Genes (101):
- CXCR4 (C-X-C motif chemokine receptor 4)
- POLE (DNA polymerase epsilon, catalytic subunit)
- CCL3 (C-C motif chemokine ligand 3)
- PAH (phenylalanine hydroxylase)
- CXCL1 (C-X-C motif chemokine ligand 1)
- NOS2 (nitric oxide synthase 2)
- EGFR (epidermal growth factor receptor)
- NUCLEOLIN (nucleolin multifunctional protein)
- CD68 (CD68 molecule)
- MIP (major intrinsic protein of lens fiber)
- PGD (phosphogluconate dehydrogenase)
- REN (renin)
- C3 (complement C3)
- ACR (acrosin)
- GAL (galanin and GMAP prepropeptide)
- CXCL11 (C-X-C motif chemokine ligand 11)
- IL10 (interleukin 10)
- C4B (complement C4B (Chido/Rodgers blood group))
- OPTN (optineurin)
- MPO (myeloperoxidase)
- CCL17 (C-C motif chemokine ligand 17)
- CTLA4 (cytotoxic T-lymphocyte associated protein 4)
- SMAD3 (SMAD family member 3)
- IL17C (interleukin 17C)
- DSG3 (desmoglein 3)
- IL6 (interleukin 6)
- MUSK (muscle associated receptor tyrosine kinase)
- CXCL10 (C-X-C motif chemokine ligand 10)
- CD4 (CD4 molecule)
- CXCR2 (C-X-C motif chemokine receptor 2)
- CD14 (CD14 molecule)
- NTM (neurotrimin)
- CD69 (CD69 molecule)
- HGF (hepatocyte growth factor)
- MTOR (mechanistic target of rapamycin kinase)
- CCL5 (C-C motif chemokine ligand 5)
- CD80 (CD80 molecule)
- KIT (KIT proto-oncogene, receptor tyrosine kinase)
- CD19 (CD19 molecule)
- HLA-B (major histocompatibility complex, class I, B)
- FAS (Fas cell surface death receptor)
- POR (cytochrome p450 oxidoreductase)
- IL13 (interleukin 13)
- MSC (musculin)
- SCGB1A1 (secretoglobin family 1A member 1)
- ACE (angiotensin I converting enzyme)
- HIF1A (hypoxia inducible factor 1 subunit alpha)
- HLA-G (major histocompatibility complex, class I, G)
- AIP (AHR interacting HSP90 co-chaperone)
- MAL (mal, T cell differentiation protein (MAL blood group))
- CCL2 (C-C motif chemokine ligand 2)
- FGF2 (fibroblast growth factor 2)
- BCR (BCR activator of RhoGEF and GTPase)
- CCR2 (C-C motif chemokine receptor 2)
- KL (klotho)
- HMOX1 (heme oxygenase 1)
- INA (internexin neuronal intermediate filament protein alpha)
- CXCL12 (C-X-C motif chemokine ligand 12)
- CAST (calpastatin)
- SARS1 (seryl-tRNA synthetase 1)
- S100A4 (S100 calcium binding protein A4)
- CD34 (CD34 molecule)
- ICOS (inducible T cell costimulator)
- PDGFRB (platelet derived growth factor receptor beta)
- CXCR3 (C-X-C motif chemokine receptor 3)
- EGF (epidermal growth factor)
- SLPI (secretory leukocyte peptidase inhibitor)
- RHO (rhodopsin)
- IL17A (interleukin 17A)
- CFTR (CF transmembrane conductance regulator)
- TGFB1 (transforming growth factor beta 1)
- FEV (FEV transcription factor, ETS family member)
- CD28 (CD28 molecule)
- DCD (dermcidin)
- STAT3 (signal transducer and activator of transcription 3)
- CRP (C-reactive protein)
- HP (haptoglobin)
- HLA-A (major histocompatibility complex, class I, A)
- PNP (purine nucleoside phosphorylase)
- MYD88 (MYD88 innate immune signal transduction adaptor)
- LARS1 (leucyl-tRNA synthetase 1)
- TNF (tumor necrosis factor)
- MUC1 (mucin 1, cell surface associated)
- MKI67 (marker of proliferation Ki-67)
- CD44 (CD44 molecule (IN blood group))
- CXCL9 (C-X-C motif chemokine ligand 9)
- GAN (gigaxonin)
- TF (transferrin)
- FOXP3 (forkhead box P3)
- MICA (MHC class I polypeptide-related sequence A)
- SCT (secretin)
- ABO (ABO, alpha 1-3-N-acetylgalactosaminyltransferase and alpha 1-3-galactosyltransferase)
- ICAM1 (intercellular adhesion molecule 1)
- BAD (BCL2 associated agonist of cell death)
- TG (thyroglobulin)
- CHI3L1 (chitinase 3 like 1)
- CD40 (CD40 molecule)
- VEGFA (vascular endothelial growth factor A)
- CD86 (CD86 molecule)
- TLR4 (toll like receptor 4)
- CASP3 (caspase 3)
